Organism: Homo sapiens
Source: miEAA, miRPathDB GO Molecular function mature

microRNAs (2):
- hsa-miR-548az-5p
- hsa-miR-548t-5p

microRNA set: sphingomyelin synthase activity
